Organism: Rattus norvegicus
Source: Rat Genome Database disease ontology annotations
Evidence codes: ISS sequence or structural similarity

Genes annotated directly (1):
- Ankh (ANKH inorganic pyrophosphate transport regulator): ISS from MouseDO

Further genes annotated to more specific terms (1):
Gja1

Disease: craniometaphyseal dysplasia
An osteosclerosis that is characterized by hyperostosis and sclerosis of the craniofacial bones associated with abnormal modeling of the metaphyses.
Identifier: DOID:0080033
Parent terms: is a osteosclerosis; is a Craniomandibular Disorders
Child terms with annotated genes: autosomal dominant craniometaphyseal dysplasia (1); autosomal recessive craniometaphyseal dysplasia (1); Schwartz-Lelek Syndrome (1)
